peroxynitrite isomerase activity
Arabidopsis thaliana, Gene Ontology annotations

Catalysis of the reaction: peroxynitrite = nitrate.

Identifier: GO:0062213
Parent terms: is a isomerase activity
Aspect: molecular function
Evidence codes: EXP inferred from experiment

Genes annotated directly (1):
- AT1G79260 (nitrobindin heme-binding domain protein): enables, EXP PMID:32295384
